# GOBP_RESPONSE_TO_MONOSACCHARIDE

Organism: Homo sapiens
Source: MSigDB 2026.2.Hs, GO biological process

response to monosaccharide

Members (192):
ABCA12 ABCC8 ADCY5 ADCY8 ADIPOQ ADRA2A AGER ALDOA ANGPT2 APOA2 ARRB1 BAIAP3 BRSK2 C2CD2L CA1 CACNA2D1 CACNG4 CAMP CARTPT CASP3 CASR CAT CDK16 CGA CLTRN
CMA1 COL1A1 COL6A2 COL6A3 CYBA CYP7A1 DYNLL1 EFNA5 EGR1 EIF2B1 EIF2B2 EIF2B3 EIF2B4 EIF2B5 ELAVL1 ENDOG EPHA5 ERN1 EXTL3 FIS1 FOXA2 FOXO3 FSHB FSHR GAS6
GATA4 GCG GCK GCKR GCLC GCLM GHRHR GHRL GIP GIPR GJD3 GLCCI1 GNAS GPER1 GPLD1 GPRC6A GPX1 GSTP1 GUCA2B GYS2 HLA-DRB1 HMGCS2 HNF1A HNF4A IGF1R
IRS2 ITGA2 JAGN1 KAT5 KCNB1 KCNK16 KLF7 LCN2 LEP LIN28A LPL MAFA MIR146A MIR15A MIR16-1 MIR221 MIR320A MIR320B1 MIR320B2 MIR320C1 MIR320C2 MIR320D1 MIR320D2 MIR320E MIR337
MIRLET7G MLXIPL MRGPRE NADK NCF1 NEUROD1 NKX2-2 NKX6-1 NMU NPPA NPTX1 NR0B2 NR1D1 NR1H4 OGT OPRK1 OSBP OXCT1 PAX2 PCK1 PCK2 PDE8B PDX1 PFKL PIH1D1
PIM3 PKLR PLA2G6 PLCB1 PPARA PPARD PPP3CB PRKAA1 PRKAA2 PRKACA PRKN PTPRN PTPRN2 RAB11B RAB11FIP2 RAB11FIP5 RAC1 RACK1 RASAL2 REG3A RFX6 RPTOR SELENOS SELENOT SERPINF1
SLC12A7 SLC26A6 SLC29A1 SLC2A2 SLC2A5 SLC30A8 SLC39A14 SLC9B2 SMAD3 SMAD4 SMARCA4 SMARCB1 SOD2 SOX4 SREBF1 SRF SRI STX4 STXBP4 SYBU TCF7L2 TGFB1 THBS1 TNF TRA2B
TREM2 TRPA1 TRPM4 TRPM5 TUNAR TXNIP UCN3 UCP2 UNC13B USF1 USF2 VAMP2 XBP1 ZBED3 ZBED6 ZBTB20 ZNF236

Exact source: GO:0034284
